Organism: Homo sapiens
Source: Harmonizome dataset HMDB Metabolites of Enzymes
Set type: metabolite
Association: protein-metabolite associations by manual literature curation
Measurement: association by literature curation

Genes (34):
APOA1 APOA4 APOA5 APOB APOC3 APOE CD36 CEL CES1 CETP CPT1A CPT1B CPT2 DGAT1 DGAT2 LIPA LIPC LIPE LIPF LIPG LPL MGLL MOGAT1 MOGAT2 MOGAT3
MTTP P4HB PLB1 PNLIP PNLIPRP1 PNLIPRP2 PNPLA3 PNPLA4 SLC27A1

Gene list: TG(22:5(4Z,7Z,10Z,13Z,16Z)/18:1(9Z)/20:4(8Z,11Z,14Z,17Z))
Link: http://www.hmdb.ca/metabolites/HMDB54992
